Organism: Rattus norvegicus
Source: Rat Genome Database disease ontology annotations
Further genes annotated only to more specific terms: 410
Evidence codes: IDA direct assay; IEP expression pattern; IMP mutant phenotype; ISO sequence orthology

Genes annotated directly (351):
- Mymk: ISO from ClinVar PMID:25741868
- Traf7 (TNF receptor associated factor 7): ISO from ClinVar PMID:25741868
- mt-Co2: ISO from ClinVar PMID:25741868
- Hbb-b1 (hemoglobin, beta adult major chain): ISO from ClinVar PMID:11830454
- Dnmt1: ISO from CTD PMID:21532572
- Otog: ISO from ClinVar PMID:10655058
- Myh7 (myosin heavy chain 7): ISO from ClinVar PMID:12707239
- Lhfpl5: ISO from ClinVar PMID:16459341
- Col9a1: ISO from ClinVar PMID:24036952
- Cldn9: ISO from ClinVar PMID:30311386
- Notch2: ISO from ClinVar PMID:19445024
- Atp6v1b1: ISO from ClinVar PMID:16769747; ISO from ClinVar PMID:25741868
- Mcph1: ISO from ClinVar PMID:28492532
- Cx3cr1: ISO PMID:24781382
- Phka2: ISO from ClinVar PMID:17576681
- Esr2: ISO PMID:18317592
- Actg1 (actin, gamma 1): ISO from ClinVar PMID:11474115; ISO from ClinVar PMID:19477959
- Pax3: ISO from ClinVar PMID:24033266
- Ift57: ISO from ClinVar PMID:25741868
- Tcf12 (transcription factor 12): ISO from ClinVar PMID:25741868
- Hcn4: ISO from ClinVar PMID:25741868
- Mecp2: ISO from ClinVar PMID:11007980
- Kcnq1 (potassium voltage-gated channel subfamily Q member 1): ISO from ClinVar PMID:10024302
- Stat1: ISO from CTD PMID:20712533; ISO from ClinVar PMID:25741868
- Neb (nebulin): ISO from ClinVar PMID:25741868
- Ucp2 (uncoupling protein 2): IEP PMID:22543089
- Col9a2: ISO from ClinVar PMID:28492532
- Cacna1g: ISO from ClinVar PMID:25741868
- Gfer: ISO from ClinVar PMID:28492532
- Kynu: ISO from ClinVar PMID:25741868
- Adnp: ISO from ClinVar PMID:25741868
- Trmt1: ISO from ClinVar PMID:25741868
- Huwe1 (HECT, UBA and WWE domain containing E3 ubiquitin protein ligase 1): ISO from ClinVar PMID:25741868
- Npc1: ISO from ClinVar PMID:28492532
- Col11a1: ISO from ClinVar PMID:17576681
- Pnpt1 (polyribonucleotide nucleotidyltransferase 1): ISO from ClinVar PMID:25741868
- Il10: treatment, IDA PMID:22644021; ISO PMID:21697956
- Ano5: ISO from ClinVar PMID:22336395
- Bcorl1: ISO from ClinVar PMID:25741868
- Braf: ISO from ClinVar PMID:15035987
- Pus7: ISO from ClinVar PMID:25741868
- Atp8a2: ISO from ClinVar PMID:25741868
- Fdxr: ISO from ClinVar PMID:25741868
- Ryr2: ISO from ClinVar PMID:23861362
- Dip2c: ISO from ClinVar PMID:25741868
- Tbc1d24: ISO from ClinVar PMID:24033266
- Adgrv1: ISO from ClinVar PMID:19357117
- Rpgr: ISO from CTD PMID:12920075
- Eps8: ISO from ClinVar PMID:25741868
- Atoh1: ISO from ClinVar PMID:25741868
- Cul4b: ISO from ClinVar PMID:10978355
- Ush1g: ISO from ClinVar PMID:24033266; ISO from CTD PMID:30029624
- Espn: ISO from ClinVar PMID:25741868
- Myo6: ISO from ClinVar PMID:12687499; ISO from ClinVar PMID:17576681
- Mrps34: ISO from ClinVar PMID:25741868
- Otof: ISO from ClinVar PMID:12525542
- Echs1: ISO from ClinVar PMID:25741868
- Gipc3: ISO from ClinVar PMID:25741868
- Ids: ISO from ClinVar PMID:10215411
- Map3k1: ISO from ClinVar PMID:25741868
- Smc1a: ISO from ClinVar PMID:20635401
- Gnas: ISO from ClinVar PMID:17161328
- Ildr1: ISO from ClinVar PMID:15641023; ISO from ClinVar PMID:21255762
- Dpf2: ISO from ClinVar PMID:29429572
- Nsd1: ISO from ClinVar PMID:15942875
- Rnaseh2b: ISO from ClinVar PMID:16845400
- Clcn4: ISO from ClinVar PMID:28492532
- Col4a4 (collagen type IV alpha 4 chain): ISO from ClinVar PMID:12028435
- Elmod3: ISO from ClinVar PMID:25741868
- Ep300: ISO from ClinVar PMID:25741868
- Pdzd7: ISO from ClinVar PMID:17576681
- Myo3a: ISO from ClinVar PMID:28492532
- Wfdc17: ISO from ClinVar PMID:25741868
- Asxl1: ISO from ClinVar PMID:25741868
- Sema3f: ISO from ClinVar PMID:30311386
- Pls1: ISO from ClinVar PMID:25741868
- Fga: ISO from ClinVar PMID:25741868
- Lig4: ISO from ClinVar PMID:11779494
- Ankrd11: ISO from ClinVar PMID:25741868
- Esrrb: ISO from ClinVar PMID:25741868
- Col12a1: ISO from ClinVar PMID:24334604
- Col2a1: ISO from ClinVar PMID:16755660; ISO from ClinVar PMID:25741868
- Cacna1h: ISO from ClinVar PMID:15048902
- Ski: ISO from ClinVar PMID:19114989
- Rps6ka3: ISO from ClinVar PMID:25741868
- Kif14 (kinesin family member 14): ISO from ClinVar PMID:25741868
- Flna: ISO from ClinVar PMID:25741868
- Pigk: ISO from ClinVar PMID:25741868
- Pde5a: treatment, IMP PMID:22270721
- Wfs1: ISO from ClinVar PMID:11161832; ISO from ClinVar PMID:11295831
- Sf3b4: ISO from ClinVar PMID:25741868
- Tubb4b (tubulin, beta 4B class IVb): ISO from ClinVar PMID:25741868
- Prelp: ISO from ClinVar PMID:25741868
- Tgfbr2 (transforming growth factor, beta receptor 2): ISO from ClinVar PMID:25741868
- Whrn (whirlin): ISO from ClinVar PMID:12833159
- Fryl: ISO from ClinVar PMID:25741868
- Pou3f4: ISO from ClinVar PMID:19671658
- Cdh23: ISO from ClinVar PMID:11090341; ISO from ClinVar PMID:18429043
- Loxhd1: ISO from ClinVar PMID:19732867
- Kcnq4: ISO from ClinVar PMID:10369879
- Fra10ac1: ISO from ClinVar PMID:25741868
- Smarca4 (SWI/SNF related BAF chromatin remodeling complex subunit ATPase 4): ISO from ClinVar PMID:25741868
- Ercc4: ISO from ClinVar PMID:20221251
- Pold1: ISO from ClinVar PMID:25741868
- Nfib (nuclear factor I/B): ISO from ClinVar PMID:25741868
- Sh3pxd2b: ISO from CTD PMID:19669234
- Wdr81: ISO from ClinVar PMID:25741868
- Arid1b: ISO from ClinVar PMID:21801163
- Ntf3 (neurotrophin 3): ISO from CTD PMID:18024279
- Gjb3: ISO from ClinVar PMID:11309368
- Atp2b2: ISO from ClinVar PMID:25741868
- Magel2: ISO from ClinVar PMID:25741868
- Ddx3x: ISO from ClinVar PMID:25741868
- Arc: IEP PMID:18524887 | treatment, ISO PMID:18607918
- Bcl2l1: ISO from CTD PMID:17697574
- Apoe: ISO from CTD PMID:19738398
- Sod1: ISO from CTD PMID:11474137; ISO PMID:16055286
- Yars1: ISO from ClinVar PMID:25741868
- Grin2b: ISO from ClinVar PMID:28492532
- Atp1a3: ISO from ClinVar PMID:24468074
- Slc19a2: ISO from ClinVar PMID:19643445
- Opa1: ISO from ClinVar PMID:25741868
- Smpx: ISO from ClinVar PMID:25741868
- Atp11a: ISO from ClinVar PMID:25741868
- Spns2: ISO from ClinVar PMID:30311386
- Gsdme: ISO from CTD PMID:21782914; ISO from ClinVar PMID:23804846
- Lins1: ISO from ClinVar PMID:28492532
- Suclg1: ISO from ClinVar PMID:25741868
- Taf1: ISO from ClinVar PMID:25741868
- Ush1c: ISO from ClinVar PMID:10973247; ISO PMID:12136232
- Slc52a3: ISO from ClinVar PMID:25741868
- Stub1: ISO from ClinVar PMID:24719489
- Pdgfrb: ISO from ClinVar PMID:25741868
- Barhl1: ISO PMID:12091321
- Lmx1a: ISO from ClinVar PMID:25741868; ISO from CTD PMID:29971487
- Mpzl2: ISO from ClinVar PMID:25741868
- Kcnt1: ISO from ClinVar PMID:25741868
- Nog: ISO from ClinVar PMID:16532400
- Tspear: ISO from ClinVar PMID:30311386
- Chd4: ISO from ClinVar PMID:25741868
- Dennd2b: ISO from ClinVar PMID:25741868
- Clrn2: ISO from ClinVar PMID:25741868
- Chd7: ISO from ClinVar PMID:15300250
- Stag2: ISO from ClinVar PMID:25741868
- Adamts2: ISO from ClinVar PMID:28492532
- Thbs1: ISO from ClinVar PMID:25741868
- Runx1: ISO from ClinVar PMID:23753029
- Eftud2: ISO PMID:24470203; ISO from ClinVar PMID:25741868
- Ptprq: ISO from ClinVar PMID:25741868
- Tet1: ISO from ClinVar PMID:25741868
- Otogl: ISO from ClinVar PMID:17576681
- Tlr2: susceptibility, ISO PMID:22662111
- Tmem67: ISO from ClinVar PMID:20232449
- Arfgef1 (ARF guanine nucleotide exchange factor 1): ISO from ClinVar PMID:25741868
- Mtr (5-methyltetrahydrofolate-homocysteine methyltransferase): susceptibility, ISO PMID:21385350
- Pogz (pogo transposable element derived with ZNF domain): ISO from ClinVar PMID:22542183
- Grxcr1: ISO from ClinVar PMID:25802247
- Ireb2: ISO from ClinVar PMID:25741868
- Pou4f3: ISO from ClinVar PMID:28492532
- Vps11: ISO from ClinVar PMID:25741868
- Mvk: ISO from ClinVar PMID:25741868
- Eps8l2: ISO from ClinVar PMID:25741868
- Mtor (mechanistic target of rapamycin kinase): ISO from ClinVar PMID:23636326
- Psat1: ISO from ClinVar PMID:25741868
- Manba: ISO from ClinVar PMID:12468273
- Alms1 (ALMS1, centrosome and basal body associated protein): ISO from ClinVar PMID:11941370
- Diaph3: ISO from ClinVar PMID:28492532
- Zbtb10: ISO from ClinVar PMID:25741868
- Dmd: ISO from ClinVar PMID:25741868
- Gata2: ISO from ClinVar PMID:21892158
- Clic5: ISO from ClinVar PMID:30311386
- Fgfr2: ISO from ClinVar PMID:10067911
- Pex11b: ISO from ClinVar PMID:22581968
- Gaa: ISO from ClinVar PMID:11071489
- Sqstm1 (sequestosome 1): ISO from ClinVar PMID:17188686
- Cib2 (calcium and integrin binding family member 2): ISO from ClinVar PMID:25741868
- Cav1: ISO from ClinVar PMID:25741868
- Kars1 (lysyl-tRNA synthetase 1): ISO from ClinVar PMID:25741868
- Tnc: ISO from ClinVar PMID:23936043
- Myo7a: ISO from ClinVar PMID:10094549
- Plcb4: ISO from ClinVar PMID:25741868
- Fbn1 (fibrillin 1): ISO from ClinVar PMID:15062093
- Cabp2: ISO from ClinVar PMID:25741868
- Hgf: ISO PMID:14630698; ISO from ClinVar PMID:30311386
- Tmprss3: ISO from ClinVar PMID:11137999
- Pkd1: ISO from ClinVar PMID:22508176
- Psap: ISO from ClinVar PMID:18429043
- Mboat7: ISO from ClinVar PMID:25741868
- Dhcr7: ISO from ClinVar PMID:11241839
- Plcg1: ISO from ClinVar PMID:25741868
- Nlrp3: ISO from ClinVar PMID:11687797
- Slc12a2: ISO from ClinVar PMID:25741868; ISO from ClinVar PMID:32294086
- Col4a3: ISO from ClinVar PMID:11044206; ISO from ClinVar PMID:25741868
- Bsnd: ISO from ClinVar PMID:11734858
- Grhl2: ISO from ClinVar PMID:30311386
- Map1b: ISO from ClinVar PMID:25741868
- F2: ISO from ClinVar PMID:20301327
- Hnrnpk: ISO from ClinVar PMID:25741868
- Rabgap1: ISO from ClinVar PMID:25741868
- Zfp532: ISO from ClinVar PMID:25741868
- Shox1: ISO from ClinVar PMID:21681106
- Map3k7: ISO from ClinVar PMID:25741868
- Pi4ka: ISO from ClinVar PMID:25741868
- Tlr4 (toll-like receptor 4): ISO from CTD PMID:21148032 | susceptibility, ISO PMID:22662111
- P2rx2: ISO from ClinVar PMID:25741868
- Tmc1 (transmembrane channel-like 1): ISO from ClinVar PMID:11850618
- Greb1l: ISO from ClinVar PMID:25741868
- Pcdh15: ISO from ClinVar PMID:28492532; ISO from CTD PMID:30029624
- Kmt2d: ISO from ClinVar PMID:25741868
- mt-Atp6: ISO from ClinVar PMID:19626676
- Snx14: ISO from ClinVar PMID:25439728
- Pnpo: ISO from ClinVar PMID:17216302
- Col1a2 (collagen type I alpha 2 chain): ISO from ClinVar PMID:16705691
- Foxc1: ISO PMID:17653043; ISO from ClinVar PMID:25741868
- Gata3: ISO from ClinVar PMID:25741868
- Son: ISO from ClinVar PMID:25741868
- Pqbp1 (polyglutamine binding protein 1): ISO from ClinVar PMID:21267006
- Eya1: ISO from ClinVar PMID:10464653
- Champ1 (chromosome alignment maintaining phosphoprotein 1): ISO from ClinVar PMID:23020937
- Six1: ISO from ClinVar PMID:10777717; ISO PMID:15141091; ISO PMID:19389353
- Mycbp2: ISO from ClinVar PMID:25741868
- Fbn2: ISO from ClinVar PMID:24033266
- Col11a2: ISO from ClinVar PMID:15372529; ISO from ClinVar PMID:16033917
- Crebbp: ISO from ClinVar PMID:25741868
- Bmp4: ISO PMID:17275231
- Actb: ISO from ClinVar PMID:12325076
- Col4a5 (collagen type IV alpha 5 chain): ISO from ClinVar PMID:11223851
- Krit1: ISO from ClinVar PMID:25741868
- Ddx11: ISO from ClinVar PMID:25741868
- Smad3: ISO from ClinVar PMID:25741868
- Slc26a5: ISO PMID:12719379; ISO PMID:15319415; ISO from CTD PMID:34273409
- Slc34a3: ISO from ClinVar PMID:25741868
- Strc: ISO from ClinVar PMID:24033266
- Msrb3 (methionine sulfoxide reductase B3): ISO from CTD PMID:21782914; ISO from ClinVar PMID:25741868
- Cyp17a1: ISO from ClinVar PMID:10720067
- Abhd12: ISO from ClinVar PMID:24027063
- Tmie: ISO from ClinVar PMID:12145746; ISO from ClinVar PMID:30311386
- Kif11 (kinesin family member 11): ISO from ClinVar PMID:25741868
- Bdnf: IEP PMID:18524887
- Mitf: ISO from ClinVar PMID:16199547
- Gjb4 (gap junction protein, beta 4): ISO from ClinVar PMID:25741868
- Serpinb6a: ISO from ClinVar PMID:30311386
- Brca2: ISO from ClinVar PMID:17576681
- Ago2: ISO from ClinVar PMID:25741868
- Pten: ISO from ClinVar PMID:23161105
- Gjb2: ISO from ClinVar PMID:10049954; ISO PMID:19173109; ISO PMID:20601923; 3 more
- Aff4: ISO from ClinVar PMID:25730767
- Cacna2d2: ISO from CTD PMID:27798183
- Slc33a1: ISO from CTD PMID:22243965
- Camta1: ISO from ClinVar PMID:25741868
- Prkg1: ISO PMID:22270721
- Triobp: ISO from ClinVar PMID:16385457; ISO from ClinVar PMID:24033266
- Aire: ISO from ClinVar PMID:25741868
- Dhx30: ISO from ClinVar PMID:28327206
- Prps1: ISO from ClinVar PMID:28967191
- Ebf3: ISO from ClinVar PMID:25741868
- Rft1: ISO from ClinVar PMID:25741868
- Aldh18a1: ISO from ClinVar PMID:25741868
- Foxg1: ISO from ClinVar PMID:28492532
- Tprn (taperin): ISO from ClinVar PMID:28492532
- Slc26a4: ISO from ClinVar PMID:10190331; ISO from ClinVar PMID:10700480; ISO from CTD PMID:22116360
- Cacna1d (calcium voltage-gated channel subunit alpha1 D): ISO from ClinVar PMID:16199547
- Pjvk: ISO from ClinVar PMID:16804542
- Xylt2: ISO from ClinVar PMID:26027496
- Polr1c: ISO from ClinVar PMID:25741868
- Pdha1: ISO from ClinVar PMID:21914562
- Ucp3: IEP PMID:22543089
- Rtn4ip1: ISO from ClinVar PMID:28492532
- Gjb6: ISO PMID:12490528; ISO PMID:19173109; ISO PMID:20858605; 1 more
- Myh9 (myosin, heavy chain 9): ISO from ClinVar PMID:18059020
- Ercc6: ISO from CTD PMID:25440059
- Coasy: ISO from ClinVar PMID:25741868
- Mir96: ISO from CTD PMID:19363478; ISO from ClinVar PMID:30311386
- Hexa: ISO from ClinVar PMID:10083731
- Axin2 (axin 2): ISO from ClinVar PMID:25741868
- Ldlr: ISO from ClinVar PMID:10735632
- Cln8: ISO from ClinVar PMID:28492532
- Capn15: ISO from ClinVar PMID:25741868
- Tnf: ISO PMID:22001951
- Ampd2: ISO from ClinVar PMID:25741868
- Ptprs: ISO from ClinVar PMID:30872814
- Cftr (CF transmembrane conductance regulator): ISO from ClinVar PMID:11186891
- Ryr1: ISO from ClinVar PMID:18813041
- Nars2: ISO from ClinVar PMID:25741868
- Clrn1 (clarin 1): ISO from ClinVar PMID:11524702
- Ush2a: ISO from ClinVar PMID:10729113; ISO PMID:17360538
- Fgf3 (fibroblast growth factor 3): ISO from ClinVar PMID:25432227
- Slc29a3: ISO from CTD PMID:20140240
- Fgfr3: ISO from ClinVar PMID:10671061
- Foxi1: ISO from ClinVar PMID:25741868
- Otoa: ISO from ClinVar PMID:24033266
- Col17a1: ISO from ClinVar PMID:16199547
- Diaph1: ISO from ClinVar PMID:28492532
- Ptpn11: ISO from ClinVar PMID:11704759
- Tcof1: ISO from ClinVar PMID:30311386
- Abca4: ISO from ClinVar PMID:10958761
- Polr1d: ISO from ClinVar PMID:30311386
- Ercc3: ISO from ClinVar PMID:16947863
- Mast1: ISO from ClinVar PMID:25741868
- Bdp1: ISO from ClinVar PMID:25741868
- Mau2: ISO from ClinVar PMID:25741868
- Setd5: ISO from ClinVar PMID:24680889
- Polg: ISO from ClinVar PMID:15477547
- Lrp2: ISO from ClinVar PMID:25741868
- Dmxl2: ISO from ClinVar PMID:25741868
- Pde1c (phosphodiesterase 1C): ISO from ClinVar PMID:25741868
- Mthfr: susceptibility, ISO PMID:21385350
- Col5a1: ISO from ClinVar PMID:28492532
- Myh14: ISO from ClinVar PMID:24033266; ISO from ClinVar PMID:25741868
- Vwf: ISO from ClinVar PMID:12649144
- Lrsam1: ISO from ClinVar PMID:25741868
- Zbtb20 (zinc finger and BTB domain containing 20): ISO from ClinVar PMID:25017102
- Cic: ISO from ClinVar PMID:25741868
- RT1-CE13: ISO PMID:15855027
- Col9a3: ISO from ClinVar PMID:28492532
- Pdhx: ISO from ClinVar PMID:28492532
- Tjp2: ISO from CTD PMID:21782914; ISO from ClinVar PMID:25741868
- Srcap: ISO from ClinVar PMID:23621943
- Scn5a (sodium voltage-gated channel alpha subunit 5): ISO from ClinVar PMID:11535573
- Ret (ret proto-oncogene): ISO from ClinVar PMID:25741868
- Bmp2 (bone morphogenetic protein 2): ISO from ClinVar PMID:25741868
- Man2b1: ISO from ClinVar PMID:15035660
- Chsy1: ISO from ClinVar PMID:30872814
- Slitrk6: ISO from ClinVar PMID:28492532
- Atm: ISO from ClinVar PMID:17344846
- Cx3cl1: ISO PMID:24781382
- Col1a1: ISO from ClinVar PMID:30311386
- Sin3a: ISO from ClinVar PMID:25741868
- Yars2: ISO from ClinVar PMID:25741868
- Nexmif (neurite extension and migration factor): ISO from ClinVar PMID:25741868
- Marveld2: ISO from ClinVar PMID:16199547; ISO from ClinVar PMID:17186462
- Chit1: ISO from ClinVar PMID:25741868
- Rlim: ISO from ClinVar PMID:25741868
- Rdx: ISO from ClinVar PMID:30311386
- Kcnq5 (potassium voltage-gated channel subfamily Q member 5): ISO from ClinVar PMID:25741868
- Hoxa2 (homeobox A2): ISO from ClinVar PMID:25741868
- Tlr9: ISO PMID:22662111
- Csnk2a1: ISO from ClinVar PMID:11574463
- Nav3: ISO from ClinVar PMID:25741868
- G6pd: ISO from ClinVar PMID:10221015
- Tsc1: ISO from ClinVar PMID:25741868
- Twnk: ISO from ClinVar PMID:25741868
- Ehmt1 (euchromatic histone lysine methyltransferase 1): ISO from ClinVar PMID:25741868
- Lrrc56: ISO from ClinVar PMID:28492532
- Atp6v0a4: ISO from ClinVar PMID:12414817
- Sh3tc2: ISO from ClinVar PMID:14574644
- Myo15a: ISO from ClinVar PMID:17546645
- Tlk2: ISO from ClinVar PMID:28492532
- Tcf20: ISO from ClinVar PMID:25741868
- Chrnb2: ISO from ClinVar PMID:26467025
- Recql4: ISO from ClinVar PMID:12734318

Genes annotated directly: ISO from ClinVar (52):
- Arid1a (AT-rich interaction domain 1A)
- Ash1l (ASH1 like histone lysine methyltransferase)
- Atad3a (ATPase family, AAA domain containing 3A)
- B4galnt1 (beta-1,4-N-acetyl-galactosaminyl transferase 1)
- Col4a1 (collagen type IV alpha 1 chain)
- Col4a2 (collagen type IV alpha 2 chain)
- Col4a6 (collagen type IV alpha 6 chain)
- Csnk2b (casein kinase 2 beta)
- Ctcf (CCCTC-binding factor)
- Ddhd1 (DDHD domain containing 1)
- Dock3 (dedicator of cyto-kinesis 3)
- Ednrb (endothelin receptor type B)
- Eral1 (Era-like 12S mitochondrial rRNA chaperone 1)
- Ercc2 (ERCC excision repair 2, TFIIH core complex helicase subunit)
- Fat4 (FAT atypical cadherin 4)
- Gab1 (GRB2-associated binding protein 1)
- Gabra6 (gamma-aminobutyric acid type A receptor subunit alpha6)
- Gpsm2 (G-protein signaling modulator 2)
- Hnrnpu (heterogeneous nuclear ribonucleoprotein U)
- Il1rapl1 (interleukin 1 receptor accessory protein-like 1)
- Ints1 (integrator complex subunit 1)
- Kansl1 (KAT8 regulatory NSL complex subunit 1)
- Kcnj10 (potassium inwardly-rectifying channel, subfamily J, member 10)
- Kdm6a (lysine demethylase 6A)
- Kif5b (kinesin family member 5B)
- Ltbp4 (latent transforming growth factor beta binding protein 4)
- Lztr1 (leucine zipper like post translational regulator 1)
- Matr3 (matrin 3)
- Mbd5 (methyl-CpG binding domain protein 5)
- Naa30 (N(alpha)-acetyltransferase 30, NatC catalytic subunit)
- Ndufa12 (NADH:ubiquinone oxidoreductase subunit A12)
- Nfia (nuclear factor I/A)
- Oxr1 (oxidation resistance 1)
- Plxna3 (plexin A3)
- Pnpla6 (patatin like domain 6, lysophospholipase)
- Porcn (porcupine O-acyltransferase)
- Prmt7 (protein arginine methyltransferase 7)
- Rmnd1 (required for meiotic nuclear division 1 homolog)
- Satb2 (SATB homeobox 2)
- Scaf1 (SR-related CTD-associated factor 1)
- Scaper (S-phase cyclin A-associated protein in the ER)
- Smc3 (structural maintenance of chromosomes 3)
- Sox9 (SRY-box transcription factor 9)
- Syne4 (spectrin repeat containing nuclear envelope family member 4)
- Tbce (tubulin folding cofactor E)
- Tbl1xr1 (TBL1X/Y related 1)
- Tecta (tectorin alpha)
- Telo2 (telomere maintenance 2)
- Tgfbr1 (transforming growth factor, beta receptor 1)
- Togaram2 (TOG array regulator of axonemal microtubules 2)
- Ube2a (ubiquitin-conjugating enzyme E2A)
- Usp9x (ubiquitin specific peptidase 9, X-linked)

Shown not to apply (2):
- Slc26a5 : no association, ISO PMID:16086836
- Gja1 (gap junction protein, alpha 1)

Disease: Hearing Loss
A general term for the complete or partial loss of the ability to hear from one or both ears.
Identifier: DOID:9004538
Synonyms: Hearing Impairment; Hypoacuses; Hypoacusis
Parent terms: is a Hearing Disorders
Child terms with annotated genes: Mitchell syndrome (1); ICHAD syndrome (1); Ehlers-Danlos syndrome kyphoscoliotic type 2 (1); short stature, hearing loss, retinitis pigmentosa, and distinctive facies (1); neurodevelopmental disorder with poor growth, spastic tetraplegia, and hearing loss (1); LADD syndrome (3); camptodactyly-tall stature-scoliosis-hearing loss syndrome (1); uveal coloboma-cleft lip and palate-intellectual disability (1); Behr syndrome (1); midface hypoplasia, hearing impairment, elliptocytosis, and nephrocalcinosis (1); sensorineural hearing loss (545); Combined Cerebellar and Peripheral Ataxia with Hearing Loss and Diabetes Mellitus (1); Cone-Rod Dystrophy and Hearing Loss (2); NEURODEVELOPMENTAL DISORDER WITH HEARING LOSS AND SPASTICITY (1); Unilateral Hearing Loss (9); Odontochondrodysplasia 2 with Hearing Loss and Diabetes (1); Peripheral Neuropathy, Myopathy, Hoarseness, and Hearing Loss (1); Hearing Loss, Mixed Conductive-Sensorineural (1); Conductive Hearing Loss (10); Microtia, Hearing Impairment, and Cleft Palate (1); Osteootohepatoenteric Syndrome (1); neurodevelopmental disorder with hearing loss, seizures, and brain abnormalities (1); Congenital Cataracts, Hearing Loss, and Neurodegeneration (1); Bilateral Hearing Loss (8); BRANCHIAL ARCH ABNORMALITIES, CHOANAL ATRESIA, ATHELIA, HEARING LOSS, AND HYPOTHYROIDISM SYNDROME (1); Mitochondrial Progressive Myopathy with Congenital Cataract, Hearing Loss, and Developmental Delay (2); Cataracts, Hearing Impairment, Nephrotic Syndrome, and Enterocolitis (1); High-Frequency Hearing Loss (2); Deafness (271); Deafness, Congenital Heart Defects, and Posterior Embryotoxon (1); CLEFT LIP AND PALATE-CRANIOFACIAL DYSMORPHISM-CONGENITAL HEART DEFECT-HEARING LOSS SYNDROME (1)
